positive regulation of protein localization to cell periphery
Gallus gallus, Gene Ontology annotations

Any process that activates or increases the frequency, rate or extent of protein localization to cell periphery.

Identifier: GO:1904377
Synonyms: up regulation of protein localization to cell periphery; up-regulation of protein localization to cell periphery; upregulation of protein localization to cell periphery
Parent terms: is a positive regulation of protein localization; is a regulation of protein localization to cell periphery
Regulates: positively regulates protein localization to cell periphery
Child terms with annotated genes: positive regulation of protein localization to plasma membrane (31); positive regulation of protein localization to cell cortex (4)
Aspect: biological process
Evidence codes: IEA electronic annotation

Genes annotated directly (2):
- EIF4G1 (eukaryotic translation initiation factor 4 gamma 1): involved in, IEA
- VPS35 (VPS35 retromer complex component): involved in, IEA

Further genes annotated to more specific terms (35):
- ITGA3 (integrin subunit alpha 3)
- DLG1 (discs large MAGUK scaffold protein 1)
- ACSL3 (acyl-CoA synthetase long chain family member 3)
- ATP2C1 (ATPase secretory pathway Ca2+ transporting 1)
- EPB41L2 (erythrocyte membrane protein band 4.1 like 2)
- SQSTM1 (sequestosome 1)
- GNAI1 (G protein subunit alpha i1)
- ZDHHC5 (zinc finger DHHC-type containing 5)
- LGALS3 (galectin 3)
- STAC (SH3 and cysteine rich domain)
- ATP2B4 (ATPase plasma membrane Ca2+ transporting 4)
- CIB1 (calcium and integrin binding family member 1)
- RACK1 (receptor for activated C kinase 1)
- ARF6 (ADP ribosylation factor 6)
- CNST (consortin, connexin sorting protein)
- ITGB1 (integrin subunit beta 1)
- GPER1 (G protein-coupled estrogen receptor 1)
- KIF5B (kinesin family member 5B)
- EGFR (epidermal growth factor receptor)
- EPHA2 (EPH receptor A2)
- SPTBN1 (spectrin beta, non-erythrocytic 1)
- VIL1 (villin 1)
- DPP10 (dipeptidyl peptidase like 10)
- EPB41 (erythrocyte membrane protein band 4.1)
- NUMA1 (nuclear mitotic apparatus protein 1)
- LOC107050760
- SDC4 (syndecan 4)
- RAMP3 (receptor activity modifying protein 3)
- LRP1 (LDL receptor related protein 1)
- AGR2 (anterior gradient 2, protein disulphide isomerase family member)
- ARHGEF16 (Rho guanine nucleotide exchange factor 16)
- PGRMC1 (progesterone receptor membrane component 1)
- PKP1 (plakophilin 1)
- EPHA3 (EPH receptor A3)
- PRKCI (protein kinase C iota)
